Organism: Drosophila melanogaster
Source: FlyBase phenotype annotations (phenotypic class, or the anatomical structure affected)

Genes whose perturbation gives this phenotype (4):
- eve (even skipped): eve<3> (precursor) PMID:10477305
- ftz (fushi tarazu): ftz<7> PMID:1349523; ftz<Δ257-316.hs> PMID:14654217; ftz<3-413.hs> PMID:1348571; 4 more
- eIF4A (eukaryotic translation initiation factor 4A): eIF4A<162-8> PMID:8455559; eIF4A<162-5> PMID:8455559; eIF4A<162-18> PMID:8455559; 1 more
- Ubx (Ultrabithorax): Ubx<Ia.hs> PMID:7498738; Ubx<Ia.hs> (embryonic stage, heat sensitive) PMID:2105847; Ubx<ΔNN.hs> (embryonic stage, heat sensitive) PMID:2105847; 3 more

Phenotype: parasegment 1
Embryonic metameric unit comprising the posterior compartment of the mandibular segment and the anterior compartment of the maxillary segment.
Identifier: FBbt:00000139
Parent terms: is a parasegment
